GO term: atrial septum morphogenesis
Species: Sus scrofa
Database: Gene Ontology annotations
Description: The developmental process in which atrial septum is generated and organized. The atrial septum separates the upper chambers (the atria) of the heart from one another.
Identifier: GO:0060413
Synonyms: interatrial septum morphogenesis
Parent terms: is a cardiac septum morphogenesis; part of cardiac atrium morphogenesis; part of atrial septum development
Child terms with annotated genes: atrial septum primum morphogenesis (2); atrial septum secundum morphogenesis (1)
Aspect: biological process
Evidence codes: IEA electronic annotation

Genes annotated directly: involved in, IEA (6):
ISL1 TBX20 NKX2-5 GATA4 HEY2 ZFPM1

Further genes annotated to more specific terms (1):
SOX4
